Compounds and their targets, Probes & Drugs
Organism: Homo sapiens

PD134456: ACHE (biochemical pActivity 7.35); BCHE (biochemical pActivity 5.46); BACE1 (biochemical pActivity 6.16)
DIHYDROACTINIDIOLIDE: ACHE (biochemical pActivity 7.52)
KW-5092: ACHE (biochemical pActivity 7.52)
PD180833: ACHE (biochemical pActivity 7.53); BCHE (biochemical pActivity 6.07)
SM-10888: ACHE (biochemical pActivity 7.54)
BIS(20)-HUPERZINE B: ACHE (biochemical pActivity 7.6); BCHE (biochemical pActivity 4.05)
HUPERZINE B: ACHE (biochemical pActivity 7.62)
PHENSERINE: ACHE (biochemical pActivity 7.62); BCHE (biochemical pActivity 5.81)
PD090243: ACHE (biochemical pActivity 7.62); BCHE (biochemical pActivity 9.57)
EPTASTIGMINE: ACHE (biochemical pActivity 7.66); BCHE (biochemical pActivity 8.3)
EPTASTIGMINE: ACHE (biochemical pActivity 7.66); BCHE (biochemical pActivity 8.3)
PD180830: ACHE (biochemical pActivity 7.67); BCHE (biochemical pActivity 5.67)
AP-2243: ACHE (biochemical pActivity 7.74); BACE1 (biochemical pActivity 6.62)
(S,S)-(-)-bis(12)-hupyridone: ACHE (biochemical pActivity 7.76)
PD090237: ACHE (biochemical pActivity 7.87); BCHE (biochemical pActivity 9.64)
PD090261: ACHE (biochemical pActivity 7.88); BCHE (biochemical pActivity 8.14)
(S)-Donepezil: ACHE (biochemical pActivity 7.94)
(-)-Tolserine: ACHE (biochemical pActivity 7.99); BCHE (biochemical pActivity 5.71)
TOLSERINE: ACHE (biochemical pActivity 8.0); BCHE (biochemical pActivity 5.71)
PD183290: ACHE (biochemical pActivity 8.03); BCHE (biochemical pActivity 7.9)
(RS)-tacrine(10)-hupyridone: ACHE (biochemical pActivity 8.06); BCHE (biochemical pActivity 7.09)
PD090263: ACHE (biochemical pActivity 8.13); BCHE (biochemical pActivity 8.3)
TERRITREM B: ACHE (biochemical pActivity 8.17)
(R)-Donepezil: ACHE (biochemical pActivity 8.38)
PD090239: ACHE (biochemical pActivity 8.4); BCHE (biochemical pActivity 8.07)
PD134457: ACHE (biochemical pActivity 8.44); BCHE (biochemical pActivity 6.54); GSK3B (cellular pActivity 7.01)
PD183923: ACHE (biochemical pActivity 8.46); BCHE (biochemical pActivity 8.46)
PD134459: ACHE (biochemical pActivity 8.48); BCHE (biochemical pActivity 5.43); CHRM1 (cellular pActivity 5.4)
PD075558: ACHE (biochemical pActivity 8.52)
PD090245: ACHE (biochemical pActivity 8.57); BCHE (biochemical pActivity 9.11)
(S,S)-(-)-bis(10)-hupyridone: ACHE (biochemical pActivity 8.62)
PD134458: ACHE (biochemical pActivity 8.68); BCHE (biochemical pActivity 6.39); GSK3B (cellular pActivity 7.2)
PD090257: ACHE (biochemical pActivity 8.77); BCHE (biochemical pActivity 9.03)
PD090265: ACHE (biochemical pActivity 8.79); BCHE (biochemical pActivity 7.86)
MMV019555: ACHE (biochemical pActivity 8.85); BCHE (biochemical pActivity 7.08)
PD006955: ACHE (biochemical pActivity 8.89)
PD081611: ACHE (biochemical pActivity 9.3); BCHE (biochemical pActivity 8.11)
CP-126998: ACHE (biochemical pActivity 9.32)
PD084143: ACHE (biochemical pActivity 9.35); BCHE (biochemical pActivity 7.85)
PD182031: ACHE (biochemical pActivity 9.37)
